serine/threonine protein kinase complex
Mus musculus, Gene Ontology annotations

A protein complex which is capable of protein serine/threonine kinase activity.

Identifier: GO:1902554
Parent terms: is a protein kinase complex
Child terms with annotated genes: cyclin-dependent protein kinase holoenzyme complex (68); cAMP-dependent protein kinase complex (9); protein kinase CK2 complex (3); phosphorylase kinase complex (5); IkappaB kinase complex (6); protein kinase 5 complex (3); Dbf4-dependent protein kinase complex (2); carboxy-terminal domain protein kinase complex (22); activin receptor complex (7); transforming growth factor beta ligand-receptor complex (5); DNA-dependent protein kinase complex (5); PAR polarity complex (3); Atg1/ULK1 kinase complex (8); DAPK1-calmodulin complex (1)
Aspect: cellular component
Evidence codes: IBA biological aspect of ancestor; IEA electronic annotation; ISO sequence orthology

Genes annotated directly (2):
- Strada (STE20-related kinase adaptor alpha): part of, IBA; IEA; ISO
- Stradb (STE20-related kinase adaptor beta): part of, IBA

Genes annotated directly: part of, IEA; ISO (11):
Amhr2, Cab39, Map3k7, Raf1, Smg1, Smg8, Smg9, Stk11, Tab1, Tab2, Tab3

Genes annotated directly: part of, ISO (7):
Amh, Kras, Mapkap1, Mlst8, Mtor, Rictor, Rptor

Further genes annotated to more specific terms (121):
Acvr1 Acvr1b Acvr1c Acvr2a Acvr2b Akap14 Atg101 Atg13 Bccip Brd4 C9orf72 Ccna1 Ccna2 Ccnb1 Ccnb2 Ccnb3 Ccnc Ccnd1 Ccnd2 Ccnd3 Ccne1 Ccne2 Ccnf Ccng1 Ccng2
Ccnh Ccni Ccnj Ccnjl Ccnk Ccnl1 Ccnl2 Ccno Ccnq Ccnt1 Ccnt2 Ccny Cdc7 Cdk1 Cdk10 Cdk11b Cdk12 Cdk13 Cdk14 Cdk15 Cdk16 Cdk17 Cdk18 Cdk19 Cdk2
Cdk4 Cdk5 Cdk5r1 Cdk5r2 Cdk6 Cdk7 Cdk8 Cdk9 Cdkn1a Cdkn2d Ceacam2 Chuk Cks1b Cks2 Cnppd1 Csnk2a1 Csnk2a2 Csnk2b Dapk1 Dbf4 Erc1 Ercc2 Ercc3 Gtf2f2 Gtf2h1
Gtf2h2 Gtf2h3 Gtf2h4 Gtf2h5 Ikbkb Ikbkg Med12 Med13 Mnat1 Pard3 Pard6a Pcna Phka1 Phka2 Phkb Phkg1 Phkg2 Prkab2 Prkaca Prkacb Prkar1a Prkar1b Prkar2a Prkar2b Prkci
Prkdc Prkx Psmc5 Pycard Rb1 Rb1cc1 Sesn2 Smcr8 Snw1 Tbc1d5 Tex24 Tgfb1 Tgfb3 Tgfbr1 Tgfbr2 Trim40 Ulk1 Uvrag Xrcc5 Xrcc6 Zbtb7a
